Gene set: MP_ABNORMAL_URINE_COLOR
Species: Mus musculus
Database: MSigDB 2026.2.Mm, Mammalian Phenotype Ontology
Description: any alteration from the usual straw-coloration of the urine
Exact source: MP:0003619

Members (14):
Ttc7 Aprt Uox Aqp2 Vamp8 Mocos Aga Xpnpep1 Chrna3 Cys1 Hmbs Pdss2 Uros Hgd
